Gene set: eln
Species: Homo sapiens
Database: Harmonizome dataset GeneRIF Biological Term Annotations
Description: elastin. This gene encodes a protein that is one of the two components of elastic fibers. The encoded protein is rich in hydrophobic amino acids such as glycine and proline, which form mobile hydrophobic regions bounded by crosslinks between lysine residues. Deletions and mutations in this gene are associated with supravalvular aortic stenosis (SVAS) and autosomal dominant cutis laxa. Multiple transcript variants encoding different isoforms have been found for this gene. [provided by RefSeq, Jul 2008] (NCBI Entrez Gene Database, 2006)
Set type: biological term
Association: gene-biological term associations from literature-supported statements describing functions of genes
Measurement: association by literature curation

Genes (3):
- ELN (elastin)
- CCL2 (C-C motif chemokine ligand 2)
- IGF2 (insulin like growth factor 2)
